Gene set: HP_ABNORMAL_EOSINOPHIL_MORPHOLOGY
Species: Homo sapiens
Database: MSigDB 2026.2.Hs, Human Phenotype Ontology
Description: Abnormal eosinophil morphology. An abnormal count or structure of eosinophils. [https://orcid.org/0000-0002-0736-9199, PMID:23154224]
Exact source: HP:0001879

Members (80):
ADA, AK2, ASXL1, ATRX, BCL11B, BRAF, BTNL2, CAPN3, CARD10, CARD11, CARD9, CASP10, CD247, CD3D, CD3E, CDH23, CDSN, CHD7, CLPB, DCLRE1C, DOCK8, ELANE, EPX, EXTL3, FAS,
FASLG, FOXP3, GFI1, GPR35, HLA-DRB1, IKBKG, IL2RG, IL6ST, IL7R, IPO8, IRF4, IRF8, ITGAV, ITPR3, JAK1, JKAMP, KIT, MST1, NHEJ1, NLRP1, NLRP3, NR3C1, NUDCD3, OTULIN, PDGFRA,
PGM3, PIK3CG, POLD3, PSMB10, RAG1, RAG2, RBM8A, RMRP, RNU4ATAC, RNU6ATAC, SEMA4D, SLC27A4, SLC46A1, SPINK5, SREBF1, SRP19, SRSF2, STAT3, STAT6, TBX21, TCF4, TCIRG1, TET2, TP53, TRAC,
USP48, USP8, WAS, ZAP70, ZNF341
